Transcription factor: ZFP42 (ZFP42 zinc finger protein)
Species: Homo sapiens
Database: ChEA3 tissue library, endocrine glands
Content: genes co-expressed with the factor in samples of this tissue

Co-expressed genes (300):
CTB-167G5.6, CTD-2245F17.3, HSP90AB7P, GTF2IP11, LY9, MAST1, HDIP1, RP11-571F15.3, AUNIP, ALPP, TYRO3, KLHL30, TMEM236, IFT56, UBE2L5, RP11-586D19.1, MYLK3, PLA2G2C, MAGEB10, CCDC62, MED15P9, BNIP3P37, MYCBPAP, GAPDHP1, RP11-551L14.4,
ZNF669, FFAR4, TUBB4AP1, OR7D2, PSPN, FAM9B, RASSF6, PRAM1, CYP2B7P, RP11-313J2.1, ANKS4B, CH17-60O17.11, IGHVII-44-2D, RPS4XP22, HES2, ESR2, SCRG1, C5AR1, IRF5, ZNF470, PIF1, GUSBP3, DCX, SLC7A14, PNMA2,
ISG15, ZNF681, EGFL8, XXBAC-BCX105G6.12, CATSPERG, NAIF1, FTH1P23, HOGA1, ZNF708, CRLF2, KRTAP9-6, FLJ42102, CTD-3105H18.18, MYL10, FAM78A, MOCS3, DYDC1, FAM186A, ELP6, C17orf75, ZNF567, RP3-486I3.4, GTF2A2, PIWIL3, VENTXP4,
CATSPER2, CLEC7A, NPHP1, SMIM8, SEC14L5, SWSAP1, TMEM145, ODCP, CTC-454I21.3, MMS22L, KIF6, INGX, DNAJC5B, NACA4P, AP000936.1, CNDP1, SNX29P2, ADAM29, RNF223, IAPP, RP11-220D10.1, MTCO3P13, OLA1P2, OLA1P3, FIS1,
MDS2, RPL8P2, RP11-507M3.1, ARHGAP42P4, RP11-64C12.3, SLC12A3, AC063976.7, DBF4B, AL356289.1, SLC47A2, CTD-2179L22.1, TDRD12, DNAAF1, FAM221A, ING3, CCS, RPS26P3, PSMD10P2, ZSCAN10, SURF2, UTP4, EPM2A, RBM43, FBXL18, DSG3,
PPP5D1P, NANOG, AC004980.9, RPL10P1, IMMP1L, ZIK1P1, DZIP1, RPL23AP43, RP11-444E17.6, TMEM88, TFR2, SH2D6, ZNF101, RP11-74M13.4, AKR7L, C2orf81, ANKRD45, SDHD, LA16C-431H6.6, AC018738.2, MEI1, CAMTA1, SYN3, DOCK8-AS1, ZDHHC8BP,
CFL1P2, PIPOX, RP11-96L14.7, CHST12, RSPH10B, SERPINI2, AC145141.1, AP000281.1, PMCHL2, GRK7, RSPH10B2, RP11-23J18.1, LRRD1, RPL10AP1, CABYR, GYPC, EFCAB3, RPL35P5, TMEM154, MKRN3, CYP3A4, RP11-215A21.2, CTD-2086L14.1, RP11-124L9.1, ASPA,
AP1M1, RDH5, MFSD11, CHST9, HUNK, ZNF257, ASZ1, CLEC18A, CCT6P2, RP5-859M6.1, FAM110D, ZSWIM7, APOBEC3A, FAXC, ZNF557, GLB1L3, AC005019.2, NPM1P33, POM121L7P, ANXA13, BCL2L15, GALNT13, FAAP24, CPSF4, TPTE2P2,
RP1-278E11.3, ZNF225, FTH1P12, IGHVII-20-3, FTH1P2, KRABD4, TRPV3, LIN28A, HIGD1AP1, RBP5, EGFL7, MTND6P22, UBBP4, EEF1GP8, IGFL4, CCL23, LDHC, SLC52A1, TNFRSF9, TRPM3, GRAMD4P3, CRIPTO3, MTND4P35, RP11-705C15.2, AC073464.4,
RP11-232D9.2, ENTR1P2, NELL1, TVP23A, XTBD1P1, GXYLT1P2, RAB3A, RP11-815J4.5, ZNF585A, AC023491.2, ASB11, CHRNA5, ORM2, RPL12P38, CNOT7P1, PLCXD1, UGT3A1, ODAD3, ACTG1P11, ACTG1P2, CSNK1A1L, TNFRSF13C, DEPDC4, FMC1, HOXB8,
CNKSR3, CLXN, HNRNPA1P17, TMEM70, FRG2C, AC107983.4, CTC-281F24.3, AMDHD1, AC110926.4, AC013474.4, HMGN2P7, MAP1LC3B2, C1orf56, PSMD10, FBXW4P1, NUDCD2, DTWD2, USHBP1, DCAF4L1, RP11-25I15.1, ENKUR, ACTMAP, CEACAM8, ASB16, RP4-635E18.9,
SIAH2, GRM7, C8orf44, ACBD7, RP11-339B9.1, AC068137.13, AP002381.2, ZNF100, RP11-176H8.1, GUSBP2, TANGO6, TLCD4-RWDD3, AC025335.1, TLCD2, WFDC1, AC009245.3, AC138744.2, RP11-307A17.2, FYB2, FER1L5, SRP9P1, LAX1, TCEANC2, RPL6P27, S1PR2
